FAM168B
Homo sapiens, miEAA, NPInter mature

microRNAs (53):
- hsa-miR-1205
- hsa-miR-1226-3p
- hsa-miR-1290
- hsa-miR-130a-3p
- hsa-miR-130b-3p
- hsa-miR-135b-3p
- hsa-miR-138-2-3p
- hsa-miR-142-3p
- hsa-miR-148a-3p
- hsa-miR-148b-3p
- hsa-miR-152-3p
- hsa-miR-153-3p
- hsa-miR-181a-3p
- hsa-miR-181c-3p
- hsa-miR-1976
- hsa-miR-198
- hsa-miR-19a-3p
- hsa-miR-19b-1-5p
- hsa-miR-19b-2-5p
- hsa-miR-23a-3p
- hsa-miR-23b-3p
- hsa-miR-26a-1-3p
- hsa-miR-26a-2-3p
- hsa-miR-300
- hsa-miR-3117-3p
- hsa-miR-3119
- hsa-miR-3145-3p
- hsa-miR-3163
- hsa-miR-3167
- hsa-miR-3168
- hsa-miR-32-3p
- hsa-miR-323a-3p
- hsa-miR-331-3p
- hsa-miR-33b-3p
- hsa-miR-381-3p
- hsa-miR-382-3p
- hsa-miR-384
- hsa-miR-409-3p
- hsa-miR-4263
- hsa-miR-4272
- hsa-miR-448
- hsa-miR-499a-3p
- hsa-miR-509-3-5p
- hsa-miR-509-3p
- hsa-miR-510-5p
- hsa-miR-532-3p
- hsa-miR-582-3p
- hsa-miR-590-3p
- hsa-miR-641
- hsa-miR-758-3p
- hsa-miR-876-3p
- hsa-miR-888-3p
- hsa-miR-936
